Organism: Homo sapiens
Source: miEAA, miRPathDB Reactome mature

microRNAs (3):
- hsa-miR-125b-5p
- hsa-miR-3064-3p
- hsa-miR-5590-5p

microRNA set: Cobalamin (Cbl vitamin B12) transport and metabolism
